microRNA set: Clic4
Species: Mus musculus
Database: miEAA, miRTarBase mature

microRNAs (2):
mmu-miR-463-3p, mmu-miR-692
